Organism: Homo sapiens
Source: miEAA, miRPathDB WikiPathways mature

microRNAs (47):
- hsa-miR-662
- hsa-miR-29a-3p
- hsa-miR-494-3p
- hsa-miR-199a-5p
- hsa-let-7a-5p
- hsa-miR-29b-3p
- hsa-miR-23a-3p
- hsa-miR-451a
- hsa-miR-224-5p
- hsa-miR-138-5p
- hsa-miR-141-3p
- hsa-miR-3678-5p
- hsa-miR-19a-3p
- hsa-miR-206
- hsa-miR-21-5p
- hsa-miR-34a-5p
- hsa-miR-574-3p
- hsa-miR-155-5p
- hsa-miR-193a-5p
- hsa-miR-100-5p
- hsa-miR-30c-5p
- hsa-miR-6799-3p
- hsa-miR-105-5p
- hsa-miR-125b-5p
- hsa-miR-203a-3p
- hsa-let-7c-5p
- hsa-miR-187-3p
- hsa-miR-3914
- hsa-miR-3173-5p
- hsa-miR-221-3p
- hsa-miR-591
- hsa-miR-422a
- hsa-miR-29c-3p
- hsa-miR-633
- hsa-miR-2861
- hsa-miR-4804-3p
- hsa-miR-148a-3p
- hsa-miR-33a-5p
- hsa-miR-126-3p
- hsa-miR-892b
- hsa-miR-3146
- hsa-miR-4720-3p
- hsa-miR-744-5p
- hsa-miR-146a-5p
- hsa-miR-590-5p
- hsa-miR-196b-5p
- hsa-miR-143-3p

microRNA set: Nonalcoholic fatty liver disease
